# Leukemia, T-Cell, Chronic

Organism: Homo sapiens
Source: Enrichr library DisGeNET
Set type: genes associated with a disease
Resource: https://www.disgenet.org

Genes (21):
ATM, CD5, CD52, CDKN1B, DLEU1, EZH2, IL2RA, IL2RG, JAK1, JAK3, MTCP1, MYC, STAT5A, STAT5B, TCL1A, TCL1B, TNFRSF8, TRA, TRAC, TRAJ60, VEGFA
